Relations of Saccharomyces cerevisiae IMP3 in curated interaction databases, through Pathway Commons

IMP3 interacts with BMS1 (IntAct) [PMID 16429126]; CCT6 (BioGRID) [PMID 18511909]; EMG1 (IntAct) [PMID 16429126]; ESF1 (IntAct) [PMID 16429126]; FAF1 (IntAct/BioGRID) [PMID 16762320]; GBP2 (IntAct) [PMID 16429126]; IMD2 (IntAct) [PMID 16429126]; IMP4 (IntAct/BioGRID) [PMID 12068309, 16429126, 19482034, 21724601]; KRI1 (IntAct) [PMID 16429126]; KRR1 (IntAct/BioGRID) [PMID 11805826, 12150911, 16429126]; LTV1 (IntAct) [PMID 16429126]; NOB1 (IntAct) [PMID 16429126]; NOC4 (IntAct/BioGRID) [PMID 16429126, 29361028]; NOP14 (IntAct) [PMID 16429126]; NOP56 (IntAct) [PMID 16429126]; NOP58 (IntAct/BioGRID) [PMID 12068309, 12150911, 16429126, 21558325]; PNO1 (IntAct) [PMID 16429126]; PWP2 (IntAct/BioGRID) [PMID 11805826, 12150911, 16429126]; RCL1 (IntAct) [PMID 16429126]; RPF2 (IntAct/BioGRID) [PMID 21926967]; RPL27A (IntAct) [PMID 16429126]; RPL30 (IntAct) [PMID 16429126]; RPL36A (IntAct) [PMID 16429126]; RPS13 (IntAct) [PMID 16429126]; RPS17A (IntAct) [PMID 16429126].
IMP3 interacts with RPS17B (IntAct) [PMID 16429126]; RPS20 (IntAct) [PMID 16429126]; RPS3 (IntAct) [PMID 16429126]; RPS5 (IntAct) [PMID 16429126]; RRP12 (IntAct) [PMID 16429126]; RRP9 (IntAct) [PMID 16429126]; SLF1 (BioGRID) [PMID 22271760]; TIF1 (IntAct) [PMID 16429126]; TSR1 (IntAct) [PMID 16429126]; UTP15 (IntAct) [PMID 16429126]; UTP18 (IntAct) [PMID 16429126, 29054886]; UTP20 (IntAct) [PMID 16429126]; UTP4 (IntAct) [PMID 16429126]; UTP6 (IntAct/BioGRID) [PMID 12150911, 16429126].
IMP3 is in a complex with IMP4 (IntAct) [PMID 14681455, 27354316, 27980088].